Organism: Mus musculus
Source: MSigDB 2026.2.Mm, GO biological process

Members (32):
- Arrb2 (arrestin, beta 2)
- Cd96 (CD96 antigen)
- Ceacam1 (CEA cell adhesion molecule 1)
- Clec12b (C-type lectin domain family 12, member B)
- Clec2d (C-type lectin domain family 2, member d)
- Crk (Crk proto-oncogene, adaptor protein)
- Gfer (growth factor, augmenter of liver regeneration)
- Grb2 (growth factor receptor bound protein 2)
- Havcr2 (hepatitis A virus cellular receptor 2)
- Igf2 (insulin-like growth factor 2)
- Inpp5d (inositol polyphosphate-5-phosphatase D)
- Klrb1b (killer cell lectin-like receptor subfamily B member 1B)
- Klrd1 (killer cell lectin-like receptor, subfamily D, member 1)
- Klre1 (killer cell lectin-like receptor family E member 1)
- Lgals9 (lectin, galactose binding, soluble 9)
- Nectin2 (nectin cell adhesion molecule 2)
- Nectin4 (nectin cell adhesion molecule 4)
- Pvr (poliovirus receptor)
- Serpinb9 (serine (or cysteine) peptidase inhibitor, clade B, member 9)
- Serpinb9b (serine (or cysteine) peptidase inhibitor, clade B, member 9b)
- Serpinb9c (serine (or cysteine) peptidase inhibitor, clade B, member 9c)
- Serpinb9d (serine (or cysteine) peptidase inhibitor, clade B, member 9d)
- Serpinb9e (serine (or cysteine) peptidase inhibitor, clade B, member 9e)
- Serpinb9f (serine (or cysteine) peptidase inhibitor, clade B, member 9f)
- Serpinb9g (serine (or cysteine) peptidase inhibitor, clade B, member 9g)
- Serpinb9h (serine (or cysteine) peptidase inhibitor, clade B, member 9h)
- Sh2d1b1 (SH2 domain containing 1B1)
- Sh2d1b2 (SH2 domain containing 1B2)
- Tap1 (transporter 1, ATP-binding cassette, sub-family B (MDR/TAP))
- Tap2 (transporter 2, ATP-binding cassette, sub-family B (MDR/TAP))
- Tgfb1 (transforming growth factor, beta 1)
- Tigit (T cell immunoreceptor with Ig and ITIM domains)

Gene list: GOBP_NEGATIVE_REGULATION_OF_NATURAL_KILLER_CELL_MEDIATED_IMMUNITY
negative regulation of natural killer cell mediated immunity
Exact source: GO:0002716
